PMC7877356-CAM4-10-529-s001.doc-0-ALK ALK
Homo sapiens, Enrichr library Rummagene kinases

Study: PMC7877356
Set type: gene sets mined from supplementary tables of open-access papers
Resource: https://rummagene.com/

Genes (31):
- STK11 (serine/threonine kinase 11)
- CHEK2 (checkpoint kinase 2)
- SMO (smoothened, frizzled class receptor)
- NOTCH2 (notch receptor 2)
- BTG2 (BTG anti-proliferation factor 2)
- BCL2L2 (BCL2 like 2)
- QKI (QKI, KH domain containing RNA binding)
- ERRFI1 (ERBB receptor feedback inhibitor 1)
- RARA (retinoic acid receptor alpha)
- FGFR3 (fibroblast growth factor receptor 3)
- LTK (leukocyte receptor tyrosine kinase)
- XPO1 (exportin 1)
- GATA4 (GATA binding protein 4)
- CCND3 (cyclin D3)
- PDK1 (pyruvate dehydrogenase kinase 1)
- ATR (ATR checkpoint kinase)
- MYCL (MYCL proto-oncogene, bHLH transcription factor)
- IKZF1 (IKAROS family zinc finger 1)
- MYCLP1 (MYCL pseudogene 1)
- KDM5C (lysine demethylase 5C)
- MDM2 (MDM2 proto-oncogene)
- EGFR (epidermal growth factor receptor)
- FGF10 (fibroblast growth factor 10)
- CDK4 (cyclin dependent kinase 4)
- CUL4A (cullin 4A)
- MPL (MPL proto-oncogene, thrombopoietin receptor)
- SDHB (succinate dehydrogenase complex iron sulfur subunit B)
- PPARG (peroxisome proliferator activated receptor gamma)
- PRKN (parkin RBR E3 ubiquitin protein ligase)
- TP53 (tumor protein p53)
- HDAC1 (histone deacetylase 1)
